Organism: Aspergillus nidulans FGSC A4
Source: Gene Ontology annotations
Aspect: molecular function
Evidence codes: IBA biological aspect of ancestor; IEA electronic annotation

Genes annotated directly (5):
- acvA: enables, IBA
- adB (adenylosuccinate synthase): enables, IEA
- ANIA_00114 (tRNA lysidine(34) synthetase): enables, IEA
- ANIA_05318 (uncharacterized protein): enables, IBA
- ANIA_06654 (glutamine synthetase family protein): enables, IEA

Further genes annotated to more specific terms (37):
- ade1 (bifunctional aminoimidazole ribotide synthase/glycinamide ribotide synthase)
- AN9400
- ANIA_00205 (pantoate--beta-alanine ligase PAN6)
- ANIA_00490 (putative CTP synthase)
- ANIA_01653 (uncharacterized protein)
- ANIA_01883 (argininosuccinate synthase)
- ANIA_02998 (C-1-tetrahydrofolate synthase)
- ANIA_03150 (glutamate--cysteine ligase)
- ANIA_03505 (uncharacterized protein)
- ANIA_03840 (tetrahydrofolate synthase)
- ANIA_04384 (dihydrofolate synthase)
- ANIA_04401 (asparagine synthetase B)
- ANIA_04462 (pyruvate carboxylase pycA)
- ANIA_04690 (3-methylcrotonyl-CoA carboxylase subunit mccA)
- ANIA_04739 (phosphoribosylaminoimidazolesuccinocarboxamide synthase)
- ANIA_04830 (phosphopantothenate--cysteine ligase CAB2)
- ANIA_05999 (carbamoyl-phosphate synthase (glutamine-hydrolyzing) CPA2)
- ANIA_06055 (biotin--)
- ANIA_06126 (acetyl-CoA carboxylase ACC1)
- ANIA_06737 (uncharacterized protein)
- ANIA_08121 (phosphoribosylformylglycinamidine synthase)
- ANIA_08203 (glutamine-dependent NAD(+) synthetase)
- ANIA_08653 (glutamyl-tRNA(Gln) amidotransferase, subunit A)
- ANIA_08754 (asparagine synthetase B family protein)
- ANIA_09116 (nicotinate phosphoribosyltransferase)
- ANIA_09317 (uncharacterized protein)
- ANIA_10284 (glutathione synthase)
- ANIA_10656 (uncharacterized protein)
- ANIA_11009 (putative pyruvate carboxylase)
- asqK
- bioDA (adenosylmethionine-8-amino-7-oxononanoate aminotransferase)
- cpa-1
- glnA (glutamate--ammonia ligase)
- gua1 (GMP synthase (glutamine-hydrolyzing))
- lamA
- nempA
- pyrABCN

GO term: ligase activity, forming carbon-nitrogen bonds
Catalysis of the joining of two molecules, or two groups within a single molecule, via a carbon-nitrogen bond, with the concomitant hydrolysis of the diphosphate bond in ATP or a similar triphosphate.
Identifier: GO:0016879
Parent terms: is a ligase activity
Child terms with annotated genes: CTP synthase activity (1); GMP synthase activity (1); adenylosuccinate synthase activity (1); argininosuccinate synthase activity (1); biotin carboxylase activity (5); biotin--[biotin carboxyl-carrier protein] ligase activity (1); carbamoyl-phosphate synthase (ammonia) activity (2); formate-tetrahydrofolate ligase activity (1); nicotinate phosphoribosyltransferase activity (1); phosphoribosylamine-glycine ligase activity (1); urea carboxylase activity (1); acid-ammonia (or amide) ligase activity (3); acid-amino acid ligase activity (10); cyclo-ligase activity (2); carbon-nitrogen ligase activity, with glutamine as amido-N-donor (13); tRNA(Ile)-lysidine synthase activity (1)
